CS1
Homo sapiens, Harmonizome dataset Sanger Dependency Map Cancer Cell Line Proteomics

cell line derived from -666 (Catalogue of Somatic Mutations In Cancer)

Link: https://cellmodelpassports.sanger.ac.uk/passports/SIDM00199
Set type: cell line
Association: gene-cell line associations by differential expression of genes across cell lines
Measurement: protein expression by mass spectrometry

Higher abundance (100):
- ABCE1 (ATP binding cassette subfamily E member 1)
- ACTN1 (actinin alpha 1)
- ACTN2 (actinin alpha 2)
- AGK (acylglycerol kinase)
- ARFIP1 (ARF interacting protein 1)
- ARHGEF11 (Rho guanine nucleotide exchange factor 11)
- ARPC1A (actin related protein 2/3 complex subunit 1A)
- ASPH (aspartate beta-hydroxylase)
- BHMT (betaine--homocysteine S-methyltransferase)
- BRCA1 (BRCA1 DNA repair associated)
- C11orf98 (chromosome 11 open reading frame 98)
- CAPZA2 (capping actin protein of muscle Z-line subunit alpha 2)
- CAPZB (capping actin protein of muscle Z-line subunit beta)
- CD99 (CD99 molecule (Xg blood group))
- CDC42EP1 (CDC42 effector protein 1)
- CKAP5 (cytoskeleton associated protein 5)
- CMSS1 (cms1 ribosomal small subunit homolog)
- CSNK2A2 (casein kinase 2 alpha 2)
- DCBLD1 (discoidin, CUB and LCCL domain containing 1)
- DDX1 (DEAD-box helicase 1)
- DDX3Y (DEAD-box helicase 3 Y-linked)
- EIF3C (eukaryotic translation initiation factor 3 subunit C)
- EIF3E (eukaryotic translation initiation factor 3 subunit E)
- EIF4G2 (eukaryotic translation initiation factor 4 gamma 2)
- FHOD1 (formin homology 2 domain containing 1)
- FXN (frataxin)
- GMDS (GDP-mannose 4,6-dehydratase)
- GNB1 (G protein subunit beta 1)
- HMOX1 (heme oxygenase 1)
- ITGA5 (integrin subunit alpha 5)
- KPNA7 (karyopherin subunit alpha 7)
- KRT73 (keratin 73)
- LARP4 (La ribonucleoprotein 4)
- LINC01600 (long independently transcribed non-coding RNA 1600)
- LLPH (LLP homolog, long-term synaptic facilitation factor)
- LOC101928236 (uncharacterized LOC101928236)
- LRRC41 (leucine rich repeat containing 41)
- LRRC59 (leucine rich repeat containing 59)
- LSG1 (large 60S subunit nuclear export GTPase 1)
- LTN1 (listerin E3 ubiquitin protein ligase 1)
- MDC1 (mediator of DNA damage checkpoint 1)
- MET (MET proto-oncogene, receptor tyrosine kinase)
- MSN (moesin)
- MUC20 (mucin 20, cell surface associated)
- NRP1 (neuropilin 1)
- NUP50 (nucleoporin 50)
- PABPC1 (poly(A) binding protein cytoplasmic 1)
- PDLIM5 (PDZ and LIM domain 5)
- PDLIM7 (PDZ and LIM domain 7)
- PIP4K2C (phosphatidylinositol-5-phosphate 4-kinase type 2 gamma)
- PNPO (pyridoxamine 5'-phosphate oxidase)
- POLR1G (RNA polymerase I subunit G)
- POP1 (POP1 ribonuclease P/MRP subunit)
- PPP1R18 (protein phosphatase 1 regulatory subunit 18)
- PSMC1 (proteasome 26S subunit, ATPase 1)
- PSMD2 (proteasome 26S subunit ubiquitin receptor, non-ATPase 2)
- PYGB (glycogen phosphorylase B)
- RAB18 (RAB18, member RAS oncogene family)
- RANGAP1 (Ran GTPase activating protein 1)
- RAPGEF4 (Rap guanine nucleotide exchange factor 4)
- RBM23 (RNA binding motif protein 23)
- RFC2 (replication factor C subunit 2)
- RHOC (ras homolog family member C)
- RPL10A (ribosomal protein L10a)
- RPL17 (ribosomal protein L17)
- RPL18 (ribosomal protein L18)
- RPL21 (ribosomal protein L21)
- RPL23 (ribosomal protein L23)
- RPL27A (ribosomal protein L27a)
- RPL32 (ribosomal protein L32)
- RPL35 (ribosomal protein L35)
- RPL36 (ribosomal protein L36)
- RPL36AL (ribosomal protein L36a like)
- RPL4 (ribosomal protein L4)
- RPL8 (ribosomal protein L8)
- RPS6 (ribosomal protein S6)
- RSU1 (Ras suppressor protein 1)
- RTCB (RNA 2',3'-cyclic phosphate and 5'-OH ligase)
- SELENBP1 (selenium binding protein 1)
- SH3BGRL3 (SH3 domain binding glutamate rich protein like 3)
- SLC25A6 (solute carrier family 25 member 6)
- SLC7A6OS (solute carrier family 7 member 6 opposite strand)
- SMTN (smoothelin)
- SNX30 (sorting nexin family member 30)
- SRP19 (signal recognition particle 19)
- SSBP1 (single stranded DNA binding protein 1)
- SYNCRIP (synaptotagmin binding cytoplasmic RNA interacting protein)
- TIMELESS (timeless circadian regulator)
- TJP2 (tight junction protein 2)
- TOMM34 (translocase of outer mitochondrial membrane 34)
- TRC-GCA13-1 (tRNA-Cys (anticodon GCA) 13-1)
- TSLIG3A (tRNA splicing ligase complex subunit 3A)
- TUBB6 (tubulin beta 6 class V)
- TWF2 (twinfilin actin binding protein 2)
- VASP (vasodilator stimulated phosphoprotein)
- VCL (vinculin)
- WAC (WW domain containing adaptor with coiled-coil)
- WBP2 (WW domain binding protein 2)
- ZNF593 (zinc finger protein 593)
- ZNF622 (zinc finger protein 622)

Lower abundance (99):
ADO, ALAD, ALYREF, AMPH, ANAPC5, ANKZF1, ASAH1, ASPSCR1, ATP13A1, BLOC1S1, C1orf226, CCDC22, CNNM3, CNNM4, COL3A1, COL5A2, COPS7B, CPSF4, CYB5A, DCPH1, DNMT3A, DPH2, EHMT1, EPB41, ERMP1,
ERO1B, ESRP1, FAIM, FGB, FKBP15, FLAD1, GALNT1, GPR15, GSTT1, GTF2I, HDHD3, HNF1A, INIP, INTS4, ITGAL, JUND, KIFBP, KRAS, LRRC57, MAPRE2, MARK3, MED17, MED29, MED6, MISP,
MND1, MRPL12, MT-ATP6, MYL6B, NCOR1, NDUFB1, NT5DC2, NTNG1, NUDT19, PAG1, PHKA2, PMF1, POGLUT1, POLB, POU3F4, PPP6C, PRPF38B, QTRT1, RABGGTA, RALGAPB, RILPL1, RNASET2, RNF220, RPRD1A, RPS6KA4,
SCGN, SDF2, SEPHS2, SH3BP4, SH3PXD2A, SHMT1, SHTN1, SLC25A46, SLC27A3, SRGAP1, SURF1, SYVN1, TAF10, TMEM165, TOR1B, TRAFD1, TUBGCP3, UBQLN4, USE1, UXS1, VPS53, VWA5B2, WDR33, ZFP91
